# Spleen-plasma Cell

Organism: Homo sapiens
Source: Enrichr library Tabula Sapiens
Set type: marker genes of a cell type
Resource: https://tabula-sapiens-portal.ds.czbiohub.org/

Genes (100):
- ACTG1 (actin gamma 1)
- B2M (beta-2-microglobulin)
- CALR (calreticulin)
- EEF1A1 (eukaryotic translation elongation factor 1 alpha 1)
- EEF1B2 (eukaryotic translation elongation factor 1 beta 2)
- FAU (FAU ubiquitin like and ribosomal protein S30 fusion)
- FTL (ferritin light chain)
- GAPDH (glyceraldehyde-3-phosphate dehydrogenase)
- H4C3 (H4 clustered histone 3)
- HLA-B (major histocompatibility complex, class I, B)
- HMGB1 (high mobility group box 1)
- HSP90AA1 (heat shock protein 90 alpha family class A member 1)
- HSP90B1 (heat shock protein 90 beta family member 1)
- HSPA5 (heat shock protein family A (Hsp70) member 5)
- JCHAIN (joining chain of multimeric IgA and IgM)
- MT-ATP6 (mitochondrially encoded ATP synthase 6)
- MT-CO1 (mitochondrially encoded cytochrome c oxidase I)
- MT-CO2 (mitochondrially encoded cytochrome c oxidase II)
- MT-CO3 (mitochondrially encoded cytochrome c oxidase III)
- MT-CYB (mitochondrially encoded cytochrome b)
- MT-ND1 (mitochondrially encoded NADH dehydrogenase 1)
- MT-ND2 (mitochondrially encoded NADH dehydrogenase 2)
- MT-ND3 (mitochondrially encoded NADH dehydrogenase 3)
- MT-ND4 (mitochondrially encoded NADH dehydrogenase 4)
- MT-ND5 (mitochondrially encoded NADH dehydrogenase 5)
- MZB1 (marginal zone B and B1 cell specific protein)
- PPIA (peptidylprolyl isomerase A)
- PPIB (peptidylprolyl isomerase B)
- PTMA (prothymosin alpha)
- RACK1 (receptor for activated C kinase 1)
- RPL10A (ribosomal protein L10a)
- RPL11 (ribosomal protein L11)
- RPL12 (ribosomal protein L12)
- RPL13A (ribosomal protein L13a)
- RPL14 (ribosomal protein L14)
- RPL15 (ribosomal protein L15)
- RPL18 (ribosomal protein L18)
- RPL18A (ribosomal protein L18a)
- RPL19 (ribosomal protein L19)
- RPL21 (ribosomal protein L21)
- RPL23A (ribosomal protein L23a)
- RPL27 (ribosomal protein L27)
- RPL27A (ribosomal protein L27a)
- RPL28 (ribosomal protein L28)
- RPL29 (ribosomal protein L29)
- RPL3 (ribosomal protein L3)
- RPL30 (ribosomal protein L30)
- RPL32 (ribosomal protein L32)
- RPL34 (ribosomal protein L34)
- RPL35 (ribosomal protein L35)
- RPL35A (ribosomal protein L35a)
- RPL36 (ribosomal protein L36)
- RPL37 (ribosomal protein L37)
- RPL37A (ribosomal protein L37a)
- RPL39 (ribosomal protein L39)
- RPL41 (ribosomal protein L41)
- RPL5 (ribosomal protein L5)
- RPL6 (ribosomal protein L6)
- RPL7A (ribosomal protein L7a)
- RPL8 (ribosomal protein L8)
- RPL9 (ribosomal protein L9)
- RPLP0 (ribosomal protein lateral stalk subunit P0)
- RPLP1 (ribosomal protein lateral stalk subunit P1)
- RPLP2 (ribosomal protein lateral stalk subunit P2)
- RPS11 (ribosomal protein S11)
- RPS13 (ribosomal protein S13)
- RPS14 (ribosomal protein S14)
- RPS15 (ribosomal protein S15)
- RPS15A (ribosomal protein S15a)
- RPS16 (ribosomal protein S16)
- RPS18 (ribosomal protein S18)
- RPS19 (ribosomal protein S19)
- RPS2 (ribosomal protein S2)
- RPS21 (ribosomal protein S21)
- RPS23 (ribosomal protein S23)
- RPS24 (ribosomal protein S24)
- RPS25 (ribosomal protein S25)
- RPS27 (ribosomal protein S27)
- RPS27A (ribosomal protein S27a)
- RPS28 (ribosomal protein S28)
- RPS29 (ribosomal protein S29)
- RPS3 (ribosomal protein S3)
- RPS3A (ribosomal protein S3A)
- RPS4X (ribosomal protein S4 X-linked)
- RPS5 (ribosomal protein S5)
- RPS6 (ribosomal protein S6)
- RPS7 (ribosomal protein S7)
- RPS8 (ribosomal protein S8)
- RPS9 (ribosomal protein S9)
- RPSA (ribosomal protein SA)
- SEC11C (SEC11 homolog C, signal peptidase complex subunit)
- SEC61B (SEC61 translocon subunit beta)
- SERF2 (small EDRK-rich factor 2)
- SSR4 (signal sequence receptor subunit 4)
- SUB1 (SUB1 regulator of transcription)
- TMSB10 (thymosin beta 10)
- TPT1 (tumor protein, translationally-controlled 1)
- TUBA1B (tubulin alpha 1b)
- TXNDC5 (thioredoxin domain containing 5)
- XBP1 (X-box binding protein 1)
